Organism: Mus musculus
Source: Alliance of Genome Resources curated wild-type expression
Aspect: anatomical structure

Genes expressed here (11):
- Tek (TEK receptor tyrosine kinase): (TS20, RNA in situ) PMID:1630810
- Nedd4 (neural precursor cell expressed, developmentally down-regulated 4): (TS19, knock-in reporter) PMID:19345204
- Pdgfra (platelet derived growth factor receptor, alpha polypeptide): (TS19, knock-in reporter) PMID:35876806
- Edn1 (endothelin 1): (TS19, RNA in situ) PMID:8575440
- Aldh1a2 (aldehyde dehydrogenase family 1, subfamily A2): (TS20, immunohistochemistry) PMID:11747070
- Ptpn12 (protein tyrosine phosphatase, non-receptor type 12): (TS20, RNA in situ) PMID:17070019
- Tie1 (tyrosine kinase with immunoglobulin-like and EGF-like domains 1): (TS20, RNA in situ) PMID:1384789
- Hlx (H2.0-like homeobox): (TS16, RNA in situ) PMID:8901056
- Mrc1 (mannose receptor, C type 1): (TS17, immunohistochemistry) PMID:40934928
- Aif1 (allograft inflammatory factor 1): (TS17, immunohistochemistry) PMID:40934928
- Nkx6-1 (NK6 homeobox 1): (TS19, immunohistochemistry) PMID:10862150

Structure: primitive meninges
Identifier: EMAPA:36711
Parent terms: part of central nervous system
